GO term: open rectifier potassium channel activity
Species: Canis lupus familiaris
Database: Gene Ontology annotations
Description: Enables the transmembrane transfer of a potassium ion by an open rectifier voltage-gated channel. An open rectifier current-voltage relationship is one in which the direction of rectification depends on the external potassium ion concentration.
Identifier: GO:0005252
Parent terms: is a voltage-gated potassium channel activity
Aspect: molecular function
Evidence codes: IEA electronic annotation

Genes annotated directly (1):
- KCNK3 (potassium two pore domain channel subfamily K member 3): enables, IEA
